PAX3 (Homo sapiens): relations recorded in curated interaction databases

PAX3 interacts with ABL1 (IntAct) [PMID 17474147]; AFG1L (BIND) [PMID 15688035]; AKAP12 (BIND) [PMID 15688035]; ALDH8A1 (BIND) [PMID 15688035]; BRD2 (BIND) [PMID 15688035]; CAGE1 (BIND) [PMID 15688035]; CCN2 (BIND) [PMID 15688035]; CDKN1A (BIND) [PMID 15688035]; CGAS (BIND) [PMID 15688035]; CIB1 (HPRD) [PMID 11997098]; CIC (BioGRID) [PMID 29844126]; CITED2 (BIND) [PMID 15688035]; CNR1 (BIND) [PMID 15688035]; COL1A1 (IntAct/BioGRID) [PMID 24981860]; COL1A2 (IntAct/BioGRID) [PMID 24981860]; COL3A1 (IntAct/BioGRID) [PMID 24981860]; CTNNB1 (HPRD) [PMID 15729346]; DAXX (BioGRID/HPRD) [PMID 10393185, 11244500]; EEF1A1 (BIND) [PMID 15688035]; EGLN3 (BioGRID) [PMID 26972000]; EZR (BIND) [PMID 15688035]; FBLN5 (BioGRID) [PMID 33961781]; FITM2 (IntAct/BioGRID) [PMID 24981860]; FOXE1 (IntAct/BioGRID) [PMID 25609649]; FOXO1 (IntAct/BioGRID) [PMID 24981860].
PAX3 interacts with FOXO3 (BIND) [PMID 15688035]; FOXP4 (BIND) [PMID 15688035]; FYN (IntAct) [PMID 17474147]; FZR1 (BioGRID) [PMID 26329581]; GJA1 (BIND) [PMID 15688035]; GRB2 (IntAct) [PMID 17474147]; H2AC6 (BIND) [PMID 15688035]; H2BC11 (BIND) [PMID 15688035]; H2BC13 (BIND) [PMID 15688035]; HBB (IntAct/BioGRID) [PMID 24981860]; HDAC1 (BioGRID) [PMID 16787918]; HDAC10 (BioGRID) [PMID 20032463]; HLA-A (BIND) [PMID 15688035]; IGLC1 (IntAct/BioGRID) [PMID 24981860]; IPO13 (BIND/IntAct/BioGRID) [PMID 15143176, 32296183]; ITPR3 (BIND) [PMID 15688035]; KIF20A (BioGRID) [PMID 31586073]; KRTAP6-2 (IntAct/BioGRID) [PMID 32296183]; KRTAP8-1 (IntAct/BioGRID) [PMID 32296183]; LAMA4 (BIND) [PMID 15688035]; MAP3K7 (BIND) [PMID 15688035]; MDFI (BIND) [PMID 15688035]; ME1 (BIND) [PMID 15688035]; MEOX1 (BioGRID/HPRD) [PMID 11423130]; MEOX2 (IntAct/BioGRID/HPRD) [PMID 11423130].
PAX3 interacts with MITF (HPRD) [PMID 15729346]; MPL (BioGRID) [PMID 33961781]; MSX1 (BioGRID/HPRD) [PMID 10529415]; MTO1 (BIND) [PMID 15688035]; NCK1 (IntAct) [PMID 17474147]; NELL2 (IntAct/BioGRID) [PMID 28514442, 33961781]; NTPCR (IntAct/BioGRID) [PMID 24981860]; OSTM1 (BIND) [PMID 15688035]; PCTP (BioGRID) [PMID 17704541]; PDE10A (BIND) [PMID 15688035]; POU3F2 (BIND/IntAct/BioGRID) [PMID 11029584]; PRICKLE4 (BIND) [PMID 15688035]; PSMD4 (BioGRID/HPRD) [PMID 17662948]; RAD23A (HPRD) [PMID 17662948]; RAD23B (BioGRID/HPRD) [PMID 17662948]; RIOK1 (BIND) [PMID 15688035]; RNGTT (BIND) [PMID 15688035]; RPL39 (BIND) [PMID 15688035]; S100A2 (BioGRID) [PMID 33961781]; SEC63 (BIND) [PMID 15688035]; SGK1 (BIND) [PMID 15688035]; SKAP1 (IntAct/BioGRID) [PMID 26186194, 28514442, 33961781]; SKI (IntAct) [PMID 26977879]; SNX3 (BIND) [PMID 15688035]; SOX10 (BIND/IntAct/BioGRID/HPRD) [PMID 10942418, 11029584, 12668617].
PAX3 interacts with SOX8 (HPRD) [PMID 16582099]; SPIN1 (IntAct/BioGRID) [PMID 26186194, 28514442, 33961781]; SRC (IntAct) [PMID 17474147]; TAF1 (BioGRID) [PMID 21145483]; TBP (BioGRID) [PMID 10359315]; TFEB (BIND) [PMID 15688035]; TNF (BIND) [PMID 15688035]; TNFAIP3 (BIND) [PMID 15688035]; TRERF1 (BIND) [PMID 15688035]; TRIM28 (BioGRID) [PMID 16945326, 20032463]; UBA2 (HPRD) [PMID 17662948]; ULBP3 (BIND) [PMID 15688035]; WRNIP1 (BIND) [PMID 15688035]; WWTR1 (HPRD) [PMID 16300735].
PAX3 is in a complex with HDAC10 (CORUM) [PMID 20032463]; TRIM28 (CORUM) [PMID 20032463].